Organism: Homo sapiens
Source: Probes & Drugs

Targets (17):
- MAP4K2 (mitogen-activated protein kinase kinase kinase kinase 2): inhibitor; biochemical pActivity 7.66
- FES (FES proto-oncogene, tyrosine kinase): biochemical pActivity 6.28
- RAF1 (Raf-1 proto-oncogene, serine/threonine kinase): biochemical pActivity 5.12
- ABL2 (ABL proto-oncogene 2, non-receptor tyrosine kinase): biochemical pActivity 7.12
- MAP4K4 (mitogen-activated protein kinase kinase kinase kinase 4): biochemical pActivity 5.49
- EPHA2 (EPH receptor A2): biochemical pActivity 6.11
- CSK (C-terminal Src kinase): inhibitor; biochemical pActivity 7.25
- MAP3K7 (mitogen-activated protein kinase kinase kinase 7): inhibitor; biochemical pActivity 6.83
- MAP3K20 (mitogen-activated protein kinase kinase kinase 20): biochemical pActivity 6.16
- ABL1 (ABL proto-oncogene 1, non-receptor tyrosine kinase): biochemical pActivity 7.12
- FLT3 (fms related receptor tyrosine kinase 3): biochemical pActivity 6.27
- FER (FER tyrosine kinase): biochemical pActivity 7.08
- MAPK14 (mitogen-activated protein kinase 14): biochemical pActivity 6.99
- EPHB4 (EPH receptor B4): biochemical pActivity 6.0
- SRC (SRC proto-oncogene, non-receptor tyrosine kinase): inhibitor; biochemical pActivity 6.95
- EPHB2 (EPH receptor B2): biochemical pActivity 6.17
- LYN (LYN proto-oncogene, Src family tyrosine kinase): inhibitor; biochemical pActivity 7.89

Compound: NG25
